Organism: Homo sapiens
Source: DISEASES (Jensen lab), knowledge channel; confidence from 1 to 5

Genes annotated directly (1):
- DPY19L2 (dpy-19 like 2): confidence 5, MedlinePlus

Term: spermatogenic failure 9
A male infertility characterized by round-headed spermatozoa lacking an acrosome and that has material basis in autosomal recessive inheritance in a mutation in the DPY19L2 gene on chromosome 12q14.
Identifier: DOID:0111156
Synonyms: complete globozoospermia; SPGF9; total globozoospermia
Parent terms: is a autosomal recessive disease; is a male infertility due to globozoospermia
